WAY-359195
Homo sapiens, Probes & Drugs

Targets (27):
- ALDH1A1 (aldehyde dehydrogenase 1 family member A1): biochemical pActivity 4.4
- APAF1 (apoptotic peptidase activating factor 1): biochemical pActivity 5.42
- BLM (BLM RecQ like helicase): biochemical pActivity 4.67
- CASP3 (caspase 3): biochemical pActivity 5.32
- CASP6 (caspase 6): biochemical pActivity 6.03
- CASP7 (caspase 7): cellular pActivity 5.68
- CASP8 (caspase 8): biochemical pActivity 5.61
- CASP9 (caspase 9): biochemical pActivity 5.52
- CDC25B (cell division cycle 25B): biochemical pActivity 6.08
- DNAB: biochemical pActivity 5.59
- FBXO3 (F-box protein 3): biochemical pActivity 6.4
- GAA (alpha glucosidase): biochemical pActivity 4.4
- HPGD (15-hydroxyprostaglandin dehydrogenase): biochemical pActivity 4.45
- KDM4E (lysine demethylase 4E): biochemical pActivity 4.55
- KMT2A (lysine methyltransferase 2A): biochemical pActivity 4.45
- MAPT (microtubule associated protein tau): biochemical pActivity 4.75
- MEN1 (menin 1): biochemical pActivity 4.45
- RAD51 (RAD51 recombinase): biochemical pActivity 5.92
- RECQL (RecQ like helicase): biochemical pActivity 4.6
- SAE1 (SUMO1 activating enzyme subunit 1): biochemical pActivity 5.71
- SENP6 (SUMO specific peptidase 6): biochemical pActivity 5.52
- SENP7 (SUMO specific peptidase 7): biochemical pActivity 5.15
- SENP8 (SUMO peptidase family member, NEDD8 specific): biochemical pActivity 5.22
- TDP2 (tyrosyl-DNA phosphodiesterase 2): biochemical pActivity 5.12
- TGR: biochemical pActivity 4.45
- THRB (thyroid hormone receptor beta): biochemical pActivity 4.8
- UBA2 (ubiquitin like modifier activating enzyme 2): biochemical pActivity 5.71
